GO term: metal-dependent deubiquitinase activity
Species: Candida dubliniensis CD36
Database: Gene Ontology annotations
Description: An metal-dependent isopeptidase activity that cleaves ubiquitin from a target protein to which it is conjugated.
Identifier: GO:0140492
Synonyms: metal-dependent ubiquitin-like hydrolase activity; metal-dependent ubiquitinyl-like hydrolase activity
Parent terms: is a metallopeptidase activity; is a deubiquitinase activity
Aspect: molecular function
Evidence codes: IEA electronic annotation

Genes annotated directly (2):
- UBP13 (ubiquitin-specific protease): enables, IEA
- CD36_24100 (ubiquitin-specific protease): enables, IEA
